Organism: Homo sapiens
Source: miEAA, miRWalk GO mature

microRNAs (72):
- hsa-let-7b-5p
- hsa-let-7f-5p
- hsa-miR-1-3p
- hsa-miR-103a-3p
- hsa-mir-106a
- hsa-mir-106b
- hsa-miR-106b-5p
- hsa-miR-107
- hsa-miR-122-5p
- hsa-miR-124-3p
- hsa-miR-125b-5p
- hsa-miR-132-3p
- hsa-miR-138-5p
- hsa-miR-141-3p
- hsa-miR-142-3p
- hsa-miR-144-3p
- hsa-miR-145-5p
- hsa-miR-148b-3p
- hsa-miR-155-5p
- hsa-miR-17-5p
- hsa-miR-181b-5p
- hsa-miR-18a-5p
- hsa-miR-193b-3p
- hsa-miR-194-5p
- hsa-miR-195-5p
- hsa-miR-199a-3p
- hsa-miR-199a-5p
- hsa-miR-19a-3p
- hsa-miR-19b-3p
- hsa-miR-204-5p
- hsa-miR-20a-5p
- hsa-miR-21-5p
- hsa-miR-212-3p
- hsa-miR-214-3p
- hsa-miR-216a-5p
- hsa-miR-217-5p
- hsa-miR-218-5p
- hsa-miR-22-3p
- hsa-miR-221-3p
- hsa-miR-222-3p
- hsa-miR-23a-3p
- hsa-miR-23b-3p
- hsa-miR-24-3p
- hsa-miR-25-3p
- hsa-miR-26a-5p
- hsa-miR-26b-5p
- hsa-miR-27b-5p
- hsa-miR-29a-3p
- hsa-miR-29b-3p
- hsa-miR-30a-5p
- hsa-miR-30b-5p
- hsa-miR-30c-5p
- hsa-miR-30d-5p
- hsa-miR-331-3p
- hsa-miR-335-5p
- hsa-miR-34a-5p
- hsa-miR-378a-3p
- hsa-miR-425-3p
- hsa-miR-455-3p
- hsa-miR-494-3p
- hsa-miR-504-5p
- hsa-miR-519a-3p
- hsa-miR-519c-3p
- hsa-miR-519d-3p
- hsa-miR-615-3p
- hsa-miR-7-5p
- hsa-miR-708-5p
- hsa-miR-802
- hsa-miR-9-5p
- hsa-miR-92a-3p
- hsa-miR-92b-3p
- hsa-miR-93-5p

microRNA set: GO0007416 synapse assembly
